Disease: Metabolic Brain Diseases
Species: Homo sapiens
Database: Rat Genome Database disease ontology annotations
Description: Acquired or inborn metabolic diseases that produce brain dysfunction or damage. These include primary (i.e., disorders intrinsic to the brain) and secondary (i.e., extracranial) metabolic conditions that adversely affect cerebral function.
Identifier: DOID:9005627
Synonyms: Acquired Metabolic Diseases, Brain; Acquired Metabolic Encephalopathies; Acquired Metabolic Encephalopathy; Brain Disorders, Metabolic, Acquired; Brain Metabolic Disorder; Brain Metabolic Disorders
Parent terms: is a disease of metabolism; is a brain disease
Child terms with annotated genes: TANGO2-related metabolic encephalopathy and arrythmias (2); glutaric acidemia I (2); pyridoxamine 5'-phosphate oxidase deficiency (1); hepatic encephalopathy (34); Reye syndrome (2); kernicterus (1); Wernicke encephalopathy (3); central pontine myelinolysis (2); mitochondrial encephalomyopathy (68); Thiamine Metabolism Dysfunction Syndrome 5 (Episodic Encephalopathy Type) (1); Metabolic Brain Diseases, Inborn (406); INFLAMMATORY BOWEL DISEASE, IMMUNODEFICIENCY, AND ENCEPHALOPATHY (1)
Further genes annotated only to more specific terms: 462
Evidence codes: EXP inferred from experiment; IAGP association of genotype and phenotype; ISO sequence orthology

Genes annotated directly (5):
- ACAT1 (acetyl-CoA acetyltransferase 1): IAGP from ClinVar PMID:25741868
- ALDH5A1 (aldehyde dehydrogenase 5 family member A1): EXP from CTD PMID:17438226
- BCKDHB (branched chain keto acid dehydrogenase E1 subunit beta): IAGP from ClinVar PMID:25741868
- CPT2 (carnitine palmitoyltransferase 2): EXP from CTD PMID:21816645
- FAS (Fas cell surface death receptor): ISO PMID:15777748
